# positive regulation of sprouting angiogenesis

Organism: Homo sapiens
Source: miEAA, miRPathDB GO Biological process mature

microRNAs (17):
hsa-miR-132-3p hsa-miR-29a-3p hsa-miR-200b-3p hsa-miR-181a-5p hsa-miR-16-5p hsa-miR-124-3p hsa-miR-126-3p hsa-miR-107 hsa-miR-205-5p hsa-miR-145-5p hsa-miR-140-5p hsa-miR-200c-3p hsa-miR-206 hsa-miR-17-3p hsa-miR-26a-5p hsa-miR-152-3p hsa-miR-199a-3p
